Phenotype: Redundant umbilical skin
Species: Homo sapiens
Database: Human Phenotype Ontology gene annotations
Description: Greater than normal amount of skin surrounding the umbilicus (belly button) with protrusion of the umbilicus above the plane of the abdomen.
Identifier: HP:0034361
Parent terms: is a Abnormal abdominal wall morphology

Genes with this phenotype in their diseases (2):
- FGFR2 (fibroblast growth factor receptor 2): Beare-Stevenson cutis gyrata syndrome (OMIM:123790, 1/1)
- FKBP14 (FKBP prolyl isomerase 14): Ehlers-Danlos syndrome, kyphoscoliotic type, 2 (OMIM:614557, 1/1)
